microRNA set: NAT10
Species: Homo sapiens
Database: miEAA, NPInter mature

microRNAs (15):
hsa-miR-128-3p, hsa-miR-132-3p, hsa-miR-141-3p, hsa-miR-149-3p, hsa-miR-212-3p, hsa-miR-216a-3p, hsa-miR-222-3p, hsa-miR-224-5p, hsa-miR-3129-5p, hsa-miR-3154, hsa-miR-346, hsa-miR-34a-3p, hsa-miR-34c-5p, hsa-miR-543, hsa-miR-921
